Organism: Homo sapiens
Source: miEAA, NPInter mature

microRNAs (2):
- hsa-miR-409-5p
- hsa-miR-190a-5p

microRNA set: AC009473.1
